Organism: Homo sapiens
Source: miEAA, miRPathDB WikiPathways mature

microRNAs (4):
hsa-miR-205-5p, hsa-miR-26a-1-3p, hsa-miR-378a-3p, hsa-miR-1298-5p

microRNA set: Mitochondrial LC-Fatty Acid Beta-Oxidation
